abnormal heart left atrium morphology
Mus musculus (genes given as human orthologs), Harmonizome dataset MPO Gene-Phenotype Associations

any structural anomaly of the left upper chamber of the heart (Mammalian Phenotype Ontology, MP_0003923)

Link: http://www.informatics.jax.org/searches/Phat.cgi?id=MP:0003923
Set type: phenotype
Association: gene-phenotype associations from phenotyping studies of knockout mice
Measurement: association by various assays depending on phenotype

Genes (9):
CRKL, FBN1, KLF3, MYBPC3, PITX2, RXRA, SHH, SPEG, TTN
